Tachypnea
Rattus norvegicus, Rat Genome Database disease ontology annotations

Increased RESPIRATORY RATE.

Identifier: DOID:9008811
Synonyms: Tachypneas
Parent terms: is a Respiratory Signs and Symptoms; is a Respiration Disorders
Evidence codes: ISO sequence orthology

Genes annotated directly (26):
- Auts2 (activator of transcription and developmental regulator AUTS2): ISO from ClinVar PMID:25741868
- C2cd3 (C2 domain containing 3 centriole elongation regulator): ISO from ClinVar PMID:25741868
- Ca5a (carbonic anhydrase 5A): ISO from ClinVar PMID:25741868
- Chd4 (chromodomain helicase DNA binding protein 4): ISO from ClinVar PMID:25741868
- Col1a2 (collagen type I alpha 2 chain): ISO from ClinVar PMID:16705691
- Crebbp (CREB binding lysine acetyltransferase): ISO from ClinVar PMID:25741868
- Dock8 (dedicator of cytokinesis 8): ISO from ClinVar PMID:25741868
- Ezh1 (enhancer of zeste 1 polycomb repressive complex 2 subunit): ISO from ClinVar PMID:25741868
- Fgd1 (FYVE, RhoGEF and PH domain containing 1): ISO from ClinVar PMID:11093277
- Hmgcl (3-hydroxy-3-methylglutaryl-CoA lyase): ISO from ClinVar PMID:12746442
- Ighmbp2 (immunoglobulin mu DNA binding protein 2): ISO from ClinVar PMID:14681881
- Kansl1 (KAT8 regulatory NSL complex subunit 1): ISO from ClinVar
- Ltbp4 (latent transforming growth factor beta binding protein 4): ISO from ClinVar PMID:25741868
- Mtfmt (mitochondrial methionyl-tRNA formyltransferase): ISO from ClinVar PMID:21907147
- Oxct1 (3-oxoacid CoA transferase 1): ISO from ClinVar PMID:25741868
- Pclo (piccolo (presynaptic cytomatrix protein)): ISO from ClinVar PMID:25741868
- Pik3ca (phosphatidylinositol-4,5-bisphosphate 3-kinase, catalytic subunit alpha): ISO from ClinVar PMID:22209294
- Pla2g6 (phospholipase A2 group VI): ISO from ClinVar PMID:19138334
- Rab3gap2 (RAB3 GTPase activating non-catalytic protein subunit 2): ISO from ClinVar PMID:25741868
- Sftpc (surfactant protein C): ISO from ClinVar PMID:11893657
- Smpd1 (sphingomyelin phosphodiesterase 1): ISO from ClinVar PMID:25741868
- Spink1 (serine peptidase inhibitor, Kazal type 1): ISO from ClinVar PMID:10691414
- Stat3 (signal transducer and activator of transcription 3): ISO from ClinVar PMID:17676033
- Sting1 (stimulator of interferon response cGAMP interactor 1): ISO from ClinVar PMID:25741868
- Tmem70 (transmembrane protein 70): ISO from ClinVar PMID:17576681
- Vhl (von Hippel-Lindau tumor suppressor): ISO from ClinVar PMID:10878807
